chloride:proton antiporter activity
Canis lupus familiaris, Gene Ontology annotations

Enables the transfer of a solute or solutes from one side of a membrane to the other according to the reaction: chloride(out) + proton(in) = chloride(in) + proton(out).

Identifier: GO:0062158
Parent terms: is a solute:inorganic anion antiporter activity; is a proton transmembrane transporter activity; is a chloride transmembrane transporter activity
Aspect: molecular function
Evidence codes: IEA electronic annotation

Genes annotated directly (2):
- CLCN7 (chloride voltage-gated channel 7): enables, IEA
- CLCN3 (chloride voltage-gated channel 3): enables, IEA
